Disease: ophthalmoplegia
Species: Xenopus laevis
Database: Alliance of Genome Resources disease annotations
Description: Paralysis of one or more of the ocular muscles due to disorders of the eye muscles, neuromuscular junction, supporting soft tissue, tendons, or innervation to the muscles.
Identifier: DOID:539
Synonyms: External Ophthalmoplegia; external ophthalmoplegias; extraocular muscle paralysis; eye movement paralysis; Internal Ophthalmoplegia; Internal Ophthalmoplegias
Parent terms: is a ocular motility disease; is a Paralysis
Child terms with annotated genes: Wieacker-Wolff syndrome (2); mitochondrial DNA depletion syndrome 11 (2); congenital fibrosis of the extraocular muscles (8); congenital myopathy 6 (1); congenital myopathy 1B (2); sensory ataxic neuropathy, dysarthria, and ophthalmoparesis (1); IVIC syndrome (2); distal arthrogryposis type 5 (2); chronic progressive external ophthalmoplegia (17); progressive supranuclear palsy (8)
Evidence codes: IEA electronic annotation

Associated genes (2):
- myf5.L (myogenic factor 5 L homeolog): implicated via orthology, IEA based on MYF5 (Hsa)
- myf5.S (myogenic factor 5 S homeolog): implicated via orthology, IEA based on MYF5 (Hsa)

Further genes annotated to more specific terms (44):
mapt.L, mgme1.S, top3a.L, tardbp.S, tk2.S, rrm1.S, kif21a.L, tubb3.S, sall4.S, phox2a.S, mapt.S, rnaseh1.S, col25a1.2.L, sod1.S, myh2.L, sod1.L, polg2.S, rrm1.L, dguok.L, ackr3.S, ogg1.L, twnk.L, ackr3.L, rnaseh1.L, polg2.L,
tardbp.L, tk2.L, col25a1.2.S, tubb3.L, dna2.S, ryr1.L, slc25a4.L, ryr1.S, map2k6.L, zc4h2.L, dguok.S, zc4h2.S, slc25a4.S, piezo2.S, mgme1.L, piezo2.L, sall4.L, polg.L, rrm2b.S
